# mmu-miR-3473g

Organism: Mus musculus
Source: DIANA-TarBase v9

Targets supported by HITS-CLIP (2):
- Tes (testin LIM domain protein)
- Spen (spen family transcription repressor)
